abnormal vestibular nerve morphology
Mus musculus, Mouse Genome Informatics, Mammalian Phenotype annotations of single-gene genotypes

any structural anomaly in the part of the vestibulocochlear nerve [CN VIII] peripheral to the vestibular root; it is composed of the central processes of bipolar neurons that have the terminals of their peripheral processes on the hair cells in the ampullae of the semicircular ducts and the maculae of the saccule and utricle, and cell bodies of the vestibular ganglion

Identifier: MP:0004718
Synonyms: abnormal nervus vestibularis morphology; abnormal pars vestibularis nervi vestibulocochlearis morphology; abnormal superior part of vestibulocochlear nerve morphology; abnormal vestibular part of vestibulocochlear nerve morphology; abnormal vestibular root of cranial nerve VIII morphology
Parent terms: is a abnormal vestibulocochlear nerve morphology
Child terms with annotated genes: absent vestibular nerve (1)

Genes whose perturbation gives this phenotype (3):
- Chd7 (chromodomain helicase DNA binding protein 7): Chd7<Gt(S20-7E1)Sor>/Chd7<+> PMID:17701983
- Ntrk2 (neurotrophic tyrosine kinase, receptor, type 2): Ntrk2<tm1Bbd>/Ntrk2<tm1Bbd> PMID:7588071; Ntrk2<tm1Kln>/Ntrk2<tm1Kln> PMID:11877382
- Tbx10 (T-box 10): Tbx10<Dc>/Tbx10<+> PMID:5297683

Further genes annotated to more specific terms (1):
Hoxa1
